# Macroangiopathy

Organism: Homo sapiens
Source: Enrichr library DisGeNET
Set type: genes associated with a disease
Resource: https://www.disgenet.org

Genes (16):
- ACE (angiotensin I converting enzyme)
- CAD (carbamoyl-phosphate synthetase 2, aspartate transcarbamylase, and dihydroorotase)
- REN (renin)
- ADIPOQ (adiponectin, C1Q and collagen domain containing)
- SERPINE1 (serpin family E member 1)
- NOS3 (nitric oxide synthase 3)
- SOD1 (superoxide dismutase 1)
- CAT (catalase)
- APOB (apolipoprotein B)
- LPL (lipoprotein lipase)
- RETN (resistin)
- AKR1B1 (aldo-keto reductase family 1 member B)
- APOE (apolipoprotein E)
- AGT (angiotensinogen)
- MTHFR (methylenetetrahydrofolate reductase)
- CETP (cholesteryl ester transfer protein)
